Organism: Homo sapiens
Source: ChEA3, GTEx co-expression library
Content: the 300 genes whose expression follows the factor's most closely across GTEx samples

Co-expressed genes (300):
RAD23A, CLTCL1, KLHL41, OPTN, RYR1, ADRM1, PCNT, STAC3, SMTNL2, UBAC1, CFAP61, KLHL30, POPDC1-AS1, UTP11, IP6K3, EGLN1, JSRP1, CMYA5, FHL3, RAPSN, CHRNB1, CUL4A, MYF6, DUSP13B, POPDC3,
C19orf47, MYBPC1, TRIM63, LBX1, DCAF6, RPUSD4, MYO18B, TEAD4, TTN, PSMC1, KPNA1, TRIM54, BEST3, FAF1, OBSCN, KLHL40, COPS3, METTL22, FXR1, PPP3CC, PRKAR2A, USP13, ART3, AIMP2, NRDC,
ECPAS, CACNG6, KCNJ11, FLII, MAPK12, TRDN, TRIM72, TNNC2, ADSL, EYA4, PFKM, MYOZ1, NEB, SPTB, ABLIM2, CAND2, PSMD11, POLR3E, SIX4, USO1, LINGO4, PSMD3, RNF123, MRPL14, CACNG1,
KCMF1, PPP1R27, NPLOC4, KPNA3, GNPAT, PSME4, PGPEP1L, HJV, CDNF, ENO3, TMEM11, UCP3, PGM1, CKM, ABCF1, PLAA, MYPN, CYB5R1, TMEM233, PDLIM3, NRAP, ZBTB43, LINC01996, TNNI2, CHRND,
ASB8, TBX1, PSMD7, PYGM, PROB1, ASB2, MYF5, TAF12-DT, ANKRD23, RAB12, KARS1, KPNA4, CLIP1, GMPR, CHMP1B, BCL2L13, TRIM52-AS1, COA8, KEAP1, PHKA1, PRECSIT, JPH1, MAFA, COQ8A, NFE2L1,
LRRC2, TMOD4, RETREG1, TNNT3, RAI1-AS1, FEM1A, LINC01372, ALPK3, EMC6, MACROD1, FAM222B, LMOD3, PDCD2L, HIF1AN, PSMA7, CSDE1, MIOS, KCNA7, ATG9A, ASB5, EMC3, COX10, TMEM38B, COPS5, ITIH6,
BIN1, BTBD1, HSF2, DNAJB6, DNASE1L1, KANSL2, CUTC, SMIM2-IT1, NAF1, SCN4A, HECTD1, TXLNB, UBE2G1, STRN3, PACSIN3, UBR3, HEXIM2, LRRC47, ABCF2, USP25, PSMD4, P2RX6, ART1, EIF2B3, ASB16,
GYG1, CNBP, TADA2B, UBE3A, PTGES3L, SYPL2, SGCA, MRLN, SH3BGR, MYBPC2, CAP2, NAA30, SNORA31B, CHRNA1, ILRUN, PDE4D, TACC2, TOX4, GLRX, SPRTN, E2F6, TNNT1, FYTTD1, SLN, NEU3,
RBM24, NAA50, LINC01563, MKNK2, ACVR2B-AS1, GID4, CHRNA10, PRKRA, MAST2, USP38, PRRT3-AS1, ADSS1, ASB12, TRPT1, PSMD2, DUSP29, MYO18A, CAV3, CACNB1, MYOG, RASA4B, PHKG1, IDI2, BRF2, UFD1,
DHRS7, NEDD4, PREP, TMEM38A, PSMD8, NFATC3, PHTF2, PPTC7, SLC29A2, MYL11, PDE4DIP, UNC45B, PVRIG, NUP88, UBFD1, CACNA1S, AMOTL1, WHAMM, SRRD, SETD3, PRKCQ, KPNA6, RPL3L, AMFR, ZC3HC1,
UTP4, MRPS18A, CARM1, RRP15, PPDPFL, KLHL21, KLHL38, SLC16A10, SCHIP1, SIX1, PYGO1, HOXC10, RPAP1, CAPN3, CDK11B, PPP6C, AMPD1, MRPL36, CTDNEP1, PTCD1, MYOD1, SLC19A2, MNAT1, EPS15L1, STYXL2,
USP39, TRAPPC2B, PHF20, DHX36, SAMM50, GTPBP8, PITX2, MYL1, DNAJC21, OSBPL6, OSBPL11, PRKAG3, TMEM201, LRRC30, TBX15, GOLGA4, CNOT4, MEMO1, MRM3, PSMC2, CAVIN4, PRKAA2, ASB10, TOM1, RASA4

Transcription factor: YBX3 (Y-box binding protein 3)
